Organism: Homo sapiens
Source: Enrichr library Rummagene kinases
Set type: gene sets mined from supplementary tables of open-access papers
Resource: https://rummagene.com/

Genes (86):
- ANO1 (anoctamin 1)
- ASB3 (ankyrin repeat and SOCS box containing 3)
- AVPR1A (arginine vasopressin receptor 1A)
- B3GNT5 (UDP-GlcNAc:betaGal beta-1,3-N-acetylglucosaminyltransferase 5)
- BCL6 (BCL6 transcription repressor)
- BPIFA1 (BPI fold containing family A member 1)
- BRF1 (BRF1 general transcription factor IIIB subunit)
- C1GALT1 (core 1 synthase, glycoprotein-N-acetylgalactosamine 3-beta-galactosyltransferase 1)
- CA10 (carbonic anhydrase 10 (inactive))
- CAMK1D (calcium/calmodulin dependent protein kinase ID)
- CBLB (Cbl proto-oncogene B)
- CCND1 (cyclin D1)
- CCNL1 (cyclin L1)
- CD36 (CD36 molecule (CD36 blood group))
- CD96 (CD96 molecule)
- CKAP4 (cytoskeleton associated protein 4)
- CLYBL (citramalyl-CoA lyase)
- CRABP1 (cellular retinoic acid binding protein 1)
- DYNC1I1 (dynein cytoplasmic 1 intermediate chain 1)
- EDN2 (endothelin 2)
- EGLN3 (egl-9 family hypoxia inducible factor 3)
- EXT1 (exostosin glycosyltransferase 1)
- F2RL3 (F2R like thrombin or trypsin receptor 3)
- FADD (Fas associated via death domain)
- FGF12 (fibroblast growth factor 12)
- FGF19 (fibroblast growth factor 19)
- FGF3 (fibroblast growth factor 3)
- FH (fumarate hydratase)
- GPR75-ASB3 (GPR75-ASB3 readthrough)
- GRHL2 (grainyhead like transcription factor 2)
- GZMB (granzyme B)
- GZMH (granzyme H)
- HEBP1 (heme binding protein 1)
- HEY1 (hes related family bHLH transcription factor with YRPW motif 1)
- ICA1 (islet cell autoantigen 1)
- IGF2BP2 (insulin like growth factor 2 mRNA binding protein 2)
- IL1RAP (interleukin 1 receptor accessory protein)
- IREB2 (iron responsive element binding protein 2)
- KAT6B (lysine acetyltransferase 6B)
- KCNN3 (potassium calcium-activated channel subfamily N member 3)
- KLHL6 (kelch like family member 6)
- KRT75 (keratin 75)
- LPP (LIM domain containing preferred translocation partner in lipoma)
- MAFB (MAF bZIP transcription factor B)
- MECOM (MDS1 and EVI1 complex locus)
- NECTIN3 (nectin cell adhesion molecule 3)
- NOP58 (NOP58 ribonucleoprotein)
- NRXN1 (neurexin 1)
- NUAK1 (NUAK family kinase 1)
- NXPH1 (neurexophilin 1)
- PACS1 (phosphofurin acidic cluster sorting protein 1)
- PDK4 (pyruvate dehydrogenase kinase 4)
- PIGO (phosphatidylinositol glycan anchor biosynthesis class O)
- PIWIL1 (piwi like RNA-mediated gene silencing 1)
- PKP4 (plakophilin 4)
- PLA2G4A (phospholipase A2 group IVA)
- PPFIA1 (PPFI scaffold protein A1)
- PTPRT (protein tyrosine phosphatase receptor type T)
- RAP2B (RAP2B, member of RAS oncogene family)
- RAPGEF5 (Rap guanine nucleotide exchange factor 5)
- RICTOR (RPTOR independent companion of MTOR complex 2)
- RND3 (Rho family GTPase 3)
- RPL14 (ribosomal protein L14)
- RPTOR (regulatory associated protein of MTOR complex 1)
- SAMD12 (sterile alpha motif domain containing 12)
- SEMA3C (semaphorin 3C)
- SEMA3E (semaphorin 3E)
- SENP2 (SUMO specific peptidase 2)
- SMAD3 (SMAD family member 3)
- STAT4 (signal transducer and activator of transcription 4)
- STMN2 (stathmin 2)
- STXBP6 (syntaxin binding protein 6)
- TGFB2 (transforming growth factor beta 2)
- TOMM7 (translocase of outer mitochondrial membrane 7)
- TRA2B (transformer 2 beta homolog)
- UPB1 (beta-ureidopropionase 1)
- ZBTB20 (zinc finger and BTB domain containing 20)
- ZFAND5 (zinc finger AN1-type containing 5)
- ZFPM2 (zinc finger protein, FOG family member 2)
- ZMIZ1 (zinc finger MIZ-type containing 1)
- ZNF107 (zinc finger protein 107)
- ZNF208 (zinc finger protein 208)
- ZNF639 (zinc finger protein 639)
- ZNF729 (zinc finger protein 729)
- ZNF91 (zinc finger protein 91)
- ZNF99 (zinc finger protein 99)

Gene list: PMC4080267-1752-0509-8-S1-S4-S3.xlsx-Sheet1-ALK ALK
Study: PMC4080267
